Set: Cerebellum
Species: Mus musculus (genes given as human orthologs)
Database: Harmonizome dataset Allen Brain Atlas Adult Mouse Brain Tissue Gene Expression Profiles
Description: A large dorsally projecting part of the brain concerned especially with the coordination of muscles and the maintenance of bodily equilibrium, situated between the brain stem and the back of the cerebrum , and formed in humans of two lateral lobes and a median lobe. (BRENDA Tissue and Enzyme Source Ontology, BTO_0000232)
Set type: tissue
Association: gene-tissue associations by differential expression of gene across tissues
Measurement: gene expression by in situ hybridization

High expression (998):
ST8SIA2 ARFGAP1 PITPNM1 RGL3 H1-0 KCNC1 CHERP MESP2 MYBPC3 CDC42BPA GFY ZNF219 SIX2 PSPC1 ALS2 PAGR1 SYNE1 SPTB STAP2 ZNF717 WSCD2 VMAC TCOF1 ELAVL3 NR1I2
SMARCD2 NFIA SKI MIA3 MAX PRDM16 KCNK10 SLC9A5 GRM4 PIEZO1 LALBA FUNDC2 ANXA6 DNM3 CD37 LURAP1 JMJD1C HECTD4 GPR137C RPS6KA1 FABP2 KCNT1 PARP6 FGF7 H4C16
CDKN1B PLA2G2F MMP25 EXPH5 MTCL1 GRIK2 SLC7A8 MAN2A2 ASPH LHPP MTCH2 SRGAP2 SYBU INSM1 CADM3 RNF43 GIT2 ETV1 SPHK2 ITPRIPL2 NEUROD1 PCDHGC3 THRAP3 UBN2 MMP24
PIM1 NFIC ACKR1 PCGF2 CXXC5 CHD7 ZIC2 IMPDH1 PALM FCGR1A PSORS1C2 ZBTB46 ODF2 ABLIM1 PLCH2 PPP6R2 PPP1R10 ZNF445 CBLN3 CASQ2 RASAL3 SMG1 RUNDC3B ZNF710 FNDC10
SNRK TMEM174 MYOD1 IGLON5 MTUS1 STK17B TMEM132A TTLL5 TMEM145 PAXBP1 PDX1 PHACTR3 VPS37D APPL2 NHERF1 ASTN2 TAF1C PELP1 WNK2 DIDO1 POLR1B UBL7 ZMIZ1 DPF3 TMEM109
CHN2 ARHGAP33 SNAI1 CRTAM GRID2 GALNT13 PTPRR PCBP4 SLC1A6 C1orf21 GPR63 CARD6 GNG13 RPRD1B MTSS1 LGI4 CBLN1 DGKD DIPK2A SLC9A3 SYNDIG1 TREH PCP2 ATP2A3 SLC4A4
PRAG1 CCNI LOC100507656 DUSP5 SLC41A3 PLEKHD1 RNF19B PAQR6 NAV2 TJP2 CNR1 PDE5A PREX2 PCSK6 POLR3GL TIMP4 UBASH3B CDH15 CDC42EP4 FOXP4 PYCR1 TEX261 FAM117A PLPP6 TCF20
ERC1 PCED1A MLPH SLC25A16 CEP76 APH1B HEATR5B PRPF38B RIMS2 HERPUD2 KITLG ARHGAP26 HIPK2 ARHGAP31 WNT3 ZNF687 PMM2 CYTH3 PCDHGA8 BTG1 ST3GAL2 PHC2 CORO2B PWWP2A LRIG1
NEUROD2 MPP3 SFXN5 AKT2 THOC2 HIF3A INPP5B HHEX SNRNP200 INPP5E ACSBG1 GDF10 SUZ12 FAM107A DAO KHNYN TPST2 CBLL1 PLA2G2E PHACTR4 DUSP10 PTPRB TRPC3 ITCH ARHGAP5
KY GPRC5C HOMER3 RDH11 SPRY3 CEP295NL LHX1 CALHM2 ATXN7L1 FKBP5 HOPX INPP4A MYBPC1 FAM107B PROKR1 NOBOX PTPRZ1 TMEM91 SLC35C1 EFHB PNPLA3 ARAP1 RELN CNTN6 NUMB
ACOT2 VPS13B SIK2 RCOR2 POGK SLC20A2 NAT8B NREP COL18A1 A4GNT CELF4 OPRD1 PLXDC1 FRS2 IL16 B3GNT5 TIPE2 RAB21 METRN STRN3 TSPAN11 PTCHD4 GRIN2C EN2 FOXP3
PI16 KIT RRP1B CCL3L3 SMOX CDH22 AMER3 HEPACAM LCAT GDPD1 CEP126 FGD3 TATDN2 BCAR1 UNK SPHKAP GOPC PEPD PSEN2 SMC3 AIFM3 CCNT2 PEX10 ZFP36L1 PPFIA1
FMOD CUL3 THEM4 PHF3 PEX13 HBEGF PSD2 PRKG1 ECE1 POLR3K LNX2 PPP1R18 PIGS GAREM2 B3GALNT2 GSKIP RPTOR SNAI2 ARFRP1 HDAC8 GID8 TBX3 DNAJC12 CEP72 HOXD1
CERK EEF1AKMT1 KCNN3 EMC7 SELENON PROK2 SRI DAP XYLB KNDC1 GSAP BRPF1 RAD9A FOXK2 ZRANB1 CA4 LIN7A SLC22A4 PCDHAC2 DVL2 PHF8 PPP1R17 UBE2L3 SPATA31G1 ZDHHC14
ZIC1 SEPTIN2 CCNK SRRT MARCHF4 PTPN22 THAP12 CIRSR OPN3 EDNRB CNKSR3 TMEM47 PPM1B DRC5 MYOG PTPRM CALB2 PCDHGA5 HSD11B1 PSCA NKAIN1 AFF1 KATNB1 CLEC16A DGKZ
RBM20 AMELY TMEM41A TNC SYT12 CAMKK2 GPR180 SVIL SP7 SAXO5 TEX13A ST8SIA5 MPIG6B ARRB1 LRRC32 KAT6A CNBP BRD10 RALY AIG1 HOXC13 GFM2 ISX GPR37L1 TREML1
PES1 MRTFB RPGRIP1 ATN1 SEC14L2 SHANK3 RAPGEFL1 LXN XRCC1 RGMA ASRGL1 SAMD8 CCDC33 RADIL CXCL14 TSPAN9 MLLT6 RO60 FAR2 PPDPF SLC25A18 RMDN3 KCTD2 CATSPER1 UAP1L1
G6PD HK2 COMMD7 CDH18 FOSL1 NFE2 GLDC ABCG1 IBTK CD300A FAM78B GOLGA7B MEGF10 TIGD5 KRABD3 MAZ PRSS57 ARHGEF37 SUSD6 PAPPA2 TMEM89 TMEM154 PTPN9 MPP7 PDHX
KCNIP4 A2M PTAR1 GDNF TMEM177 AHR FNBP1 MPEG1 MPZL1 OTOG PRX CRTC1 MS4A1 KHSRP WIZ BHLHA9 ITFG2 SLC66A2 CDIN1 SESTD1 SLC16A11 TRIM29 NWD1 VGLL3 GRIA4
ADAM11 TRIL PATL1 GLI1 PIGG TBL1X SLC1A3 KRT27 VPS9D1 DMRTC2 TOLLIP KMT2A SEC61A1 ITGB1BP1 RIMS1 ANKRD53 NUMA1 HES3 CYP4F12 JUP ATL2 TMC8 ELOVL4 RPRD2 CDK5RAP2
PIK3R3 LGR4 CRHR1 DPP6 PLAG1 LIN28A HPCAL1 ALPK2 ATP1B2 VIM STMN2 RAI2 TMEM266 FERRY3 HCN4 SLC6A1 PDP2 TOR3A MCC LRRFIP1 STAC SIKE1 ADCK2 PDCL DRG2
ORAI3 POU5F1 RAB43 LMNB2 CCDC28B INTS11 RBL2 NTN1 SMARCC2 PIGK RAPGEF4 RNF182 PKP3 TFAP2B ST8SIA6 MRPL9 THSD7A CKAP4 CREB3L4 ATXN7 RFX4 MRPS25 PRR29 POLE4 SAP130
ZNF12 PCDHGA7 CHD8 LRP8 OR51B6 PLEKHG6 ZBTB44 GLIPR1L2 VPS33A RAB5B PUM2 TBX10 PLEKHO2 DVL3 NTM TBC1D22B PAX6 STRIP2 FOXO3 HEY2 RMND5A SOS1 CD200R1L ARK2N PCDHGA9
HTRA1 NDUFB7 DIRAS2 NPAS3 RXYLT1 AVEN KDM5C MAB21L4 SHPRH SLC35D1 ZNF775 ICMT PDE9A ROBO3 KCNA6 TFF1 SMARCD1 FSHR MNAT1 SON ZP1 BTBD3 PPP1R15B GAL3ST3 SPOP
TRIOBP SLC25A19 DEGS1 BOC MYO10 MYORG CDC42EP1 KLF3 RPP25L PLA2G7 FAM167A TMEM230 PLCB3 CEP120 CTBP2 VASN DOCK9 RIMS3 SERPINB9 NFATC4 KCTD12 PCDHGA1 PCDHGB4 LAPTM4B WRAP53
PCDHGA4 SPC24 TM6SF1 UPK2 USP28 RPS6KB2 ARHGAP20 CDK16 SYNE2 DUS3L HYLS1 SCRN1 HOXB9 RASA3 RGS8 HOXC5 SNED1 TSPAN31 ROR2 PLXNB2 TRIM3 KIF13A RTEL1 LRRC20 CREG1
AQP4 PPP6R1 IDE CD248 P2RX4 SPRY4 TMC5 STK36 CELSR1 FZD7 LINGO3 PHF10 CNPPD1 TMEM225 CLDND1 NFE2L3 ANKRD40 SPSB1 ZNF583 RICTOR TTLL4 SRRM4 HTR1B RNH1 CCND1
IL2RB RHOD COL27A1 TEX2 NT5M GPBAR1 HERC3 GATA4 GIPC2 STXBP5L SCNM1 DIPK1B CHML TMEM201 ECM2 TOMM40L HIPK1 HEG1 SCYL2 NLRP10 ZNF521 SERINC2 TSPAN15 NEURL1 RNF112
PCDHGB6 TXLNB APEX2 GNA13 SUN1 CAPN15 ASIC1 SELENOS PTPN21 LRCH1 PLTP SRCAP HEYL TIE1 PTPN13 GM2A SYVN1 ZNF526 TST PAN2 TEP1 ETV4 CCL13 ERRFI1 ELOVL2
IER3 PAX2 CNOT4 SMC6 BDKRB1 WHRN EPB41L1 EXOC6B LUZP2 CBLB SRL TMBIM1 EBF1 SOX14 PRM3 CASR PITPNM3 SH2B1 SHISA6 KCNIP1 ADAMTSL1 POU2F1 C6orf136 SAT1 CSDC2
MORC2 P2RY13 NUP107 AP1AR NYAP2 SH2D1B KCNK13 PPP1R16B EIF2AK2 BCL6 ZNF787 ANAPC11 SYTL3 EXTL2 GOLGA1 MRGPRX4 UBTF BANF1 PLA2G5 INSM2 CFL1 ATP2B3 TLNRD1 ARAP2 PCDHGB2
CCPG1 GABRA6 KRT76 RPH3A DOT1L BRMS1 DCUN1D5 BRD2 MED12 PPM1D TMEM108 MAMDC2 ATF5 SCNN1B SCN2B KCNJ9 TAFA3 PFKFB4 GPC6 FOXF2 MAPKAPK2 ANKRD52 COL5A1 MRPL49 PLA2G4D
INPP5A RUSC1 SLC12A3 DCTN1 BNIP5 NBR1 HELZ WASF2 ANO6 YIF1B CTHRC1 PCCB HIPK3 STK32B ALG3 PXN CALU PLEKHO1 LHX5 CABLES1 GCM1 SLC7A10 THOC7 RORA TMEM94
AUTS2 SVEP1 CMKLR1 CRKL GOLPH3 ITGA3 ARHGEF26 RUNX1T1 TMEM243 PHF5A DNAL4 CTDSP1 PPARGC1B NEK2 ADGRF2P PBX2 GPR33 FOXA2 OPTC ADPRHL1 MAP7D1 SSC5D CYP4A22 SLC46A1 YPEL2
IGF2BP2 SOWAHB PLCB4 FNIP2 TMEM64 HSPA14 ADAMTS4 FZD1 LFNG MUC6 PTPRA GAPT RAD21 PPP2R5B TBC1D4 CA7 KANK2 GNAQ DIPK1C SSH2 ABHD3 PTPRC RSPH6A DNAJC3 FURIN
PHACTR2 TLE3 SIL1 ZNF641 CIZ1 TNFSF12 CXCR1 PROP1 SETD2 IGFBP5 LDB1 FAAP100 RPSA DTX1 CNOT3 GRM1 SLC25A40 INTS6 DCK IPO5 AADACL4 NRG2 WDR36 EML5 CCDC137
EXOC3L2 LAMTOR3 GPD1 CA5B DDIT3 TNFRSF13B GSTM5 COA5 VPS36 ROBO4 AGFG2 CBFA2T3 WASF3 ABCD3 BATF2 MYL1 JRKL SFXN4 HOXD3 MDK TTLL3 KIRREL3 IFTAP SH3GL2 IFFO1
GJD4 DUSP9 TOB2 TESC NEXN DARS1 THEMIS ARHGDIB ZFPM2 MLEC GALE ZHX2 RYR1 DBI MFAP3L SDF2L1 DPY19L3 GPR142 MNT DNMT1 MIDN DACH1 MPV17L2 CCDC92 DZIP3
RAF1 SLC6A17 ETFA SOX15 TYRP1 TMEM135 CHGB PC MSI1 DYNLT1 CNTFR NMNAT1 ITGA6 IER3IP1 SH3GL1 ATP4B C20orf173 RAB3D CDK5R2 ZNF322 NUP153 POU2AF2 ZNF865 SPATC1 POU4F2
PCDHGB7 IFNGR2 PREX1 ZHX3 HNRNPU CRTC2 SOX30 CNPY1 PVALB NAAA CAMK2B SFR1 CPSF7 GJA1 LATS2 PHF2 STX1B IK KCNG4 COXFA4L2 UNC119B PIWIL4 KRTAP13-2

Low expression (869):
DPP4, MTAP, SLC22A1, PTPN11, TSHR, CLEC4A, KISS1, NEIL2, SLC2A9, SH3GL3, DUSP19, ADRB1, MACIR, DEDD, SNAPC5, SLC17A8, AMHR2, ZFP64, LAPTM5, REG4, OR7C1, THBS3, EHF, ANKRD17, DNAJB9,
CHIC2, CAPN6, OR4Q3, NKAPD1, KCNJ2, GPR82, MYL6B, FGR, PPP2CB, TBC1D14, CSN2, MRNIP, LTO1, BATF3, LMAN1L, ABCB7, NCAPG2, SACK1B, RCCD1, ZNF189, ZBED5, NR2E1, CATSPERZ, SLF1, C1QTNF6,
PDE1A, CLEC7A, ZNF226, ALDH3A1, ARPC1B, PLA2G6, PSMA7, SMURF1, VPS54, DNAJC13, GATA1, PAOX, HAUS6, TSEN34, DYNLL1, RPS23, RORC, NRP1, ZSWIM6, ARPC1A, TEX10, FTSJ3, ALOX15, COX15, CD79B,
FLT3LG, PTPRH, CMSS1, SLC22A24, TAPBPL, FAM3C, ANGPTL7, CWH43, PPIA, EIPR1, CA3, TAF1A, DRD3, CPA4, SNAPC1, SEC61A2, RAB27B, OPRM1, FAM171B, CRTAC1, FANCL, ALX3, GALNS, RGS4, AURKC,
KLHL21, ENAH, WDR47, PHKA2, ARF5, PLD3, IFT74, CWC25, STXBP6, DRD5, RBL1, RPL27A, FGF4, CSNK1E, HINT2, GPRASP3, MC4R, TMEM179, NR0B1, ATP1B4, GABRB3, ALDH1B1, HGF, ATXN7L3B, PPID,
DRC3, THAP4, BNIP3L, BARD1, GOLGA4, KEAP1, PAK3, SPAG11B, ATG5, ADCK1, ZNF511, NHLH1, OR13C8, GPER1, KCNT2, GSTM3, NTPCR, BIRC3, BTRC, ABCD1, SHOC2, ZNF524, CENPM, CLCF1, RPL23,
TLR2, ETFBKMT, LRIT2, ARHGAP4, MSL3, SLC6A7, AFG1L, BPIFB6, HTR2A, UBE2E3, PGAP1, LTA4H, CFAP20DC, UTP4, SLC22A17, PDLIM7, CHSY3, CACNB1, AMOTL1, TANGO2, SSBP4, HS6ST3, N4BP2L1, MB, CDK9,
PTPRN, CAV3, TUBB2A, NVL, LINGO1, SWI5, SPEG, DMTN, GTF2H3, MAK, NADSYN1, MYCBP2, RAPSN, TLE1, GC, GBP3, SNTG1, STMN1, AHRR, ASPDH, UCHL1, ZNF250, SLC16A5, TP53INP1, DDHD1,
FHL5, MAP1S, HSF2BP, PTGS1, LMNA, PNMT, CACNA1H, MRM2, OBI1, FSTL5, RALYL, ERLIN1, ERH, TACR1, NUDT16, F8, POT1, PAM, KCNA5, CHRNA2, WNT2, NSUN2, MATK, NOL6, ZNF773,
CERS3, CAPN7, VSNL1, ACP7, KCNK9, TGFB1I1, YBEY, MARCKSL1, NMT1, MMACHC, METTL27, MEMO1, MEST, PRPF38A, TCTN3, INSYN2A, TPPP, WDR12, ZSCAN21, ROBO1, S100A10, COA3, CLEC1A, TGFBR1, IL36R,
PRKAR1B, HSP90AB1, ARHGAP19, NR2C1, AP1S1, TRO, PPP1R12A, CPB2, B3GALNT1, MED11, RIOK3, ESR1, GADL1, DKK3, SART1, NECAB2, PRPF3, ANKRD11, RBBP6, SLC13A1, CENPB, EID3, ATL1, PCGF6, LEPROT,
INTS10, FABP5, TXNDC5, MCTP1, SNCAIP, OR8H1, PTP4A2, LIME1, ADCK5, LRP3, CHRNA7, GRPR, RBM6, SAP18, GALNTL6, HP1BP3, ZNF366, STRIP1, MOSPD3, SLC39A11, FUCA2, CHAF1B, ARHGAP27, PRMT1, MYL4,
EFNA4, DR1, ANKRD10, PFN2, APC, C18ORF21, RCC1, POLR1H, MEIG1, THRA, ANKRA2, MAGEB16, XPNPEP2, EXOSC2, ALDOB, SCOC, BPIFB3, CCNC, FTO, BNIPL, CDC14A, CHRM3, PPARA, TRAK2, LCT,
TCEAL6, CHKA, GPC1, MAN2B1, AP2M1, FAR1, AGR2, USP11, LGALS12, RPL8, TDRD7, FCRL5, CEACAM20, DSG4, SLX4, RALBP1, GTSF1, EGF, PPAN, CYP4F22, RPL5, HSPH1, RNASE9, RALGPS2, SPDEF,
MBD3L1, LYPD8, VPS35, GABRA2, FAM120C, TERF1, RPL7A, RAB9A, AK5, LYZL4, TCEA2, NRP2, DHX30, MVK, FRAT1, GMPR, CYP51A1, RPS28, PPP6C, HMGB4, FZD10, PLK4, HK1, IDS, FAM50A,
PAFAH1B2, KCNH6, CCDC32, GTPBP4, TMEM175, PNLIP, PEX12, KANSL2, ACTL6B, LY9, IFRD2, ZNF655, APLP1, LEF1, CDO1, SSH3, SUMO1, HESX1, PITHD1, LRTM1, LANCL2, DHX57, TAF9, EP400, TOR1AIP2,
CAMTA1, CSTF2, SLC1A1, OSCP1, ZC3H14, DENND4A, BMAL2, P2RY12, PKN1, ANKRD61, RIMBP2, MAPK8IP3, IRX3, PTCD2, TFR2, GBX2, DNAJC8, NIPAL3, CHMP1A, RPS6KA4, C4orf33, RPS21, AFAP1L1, PRIM1, NSG2,
CEP170, YLPM1, MLLT11, CD163, TRA2B, EVL, EVI2B, RGS11, ICA1L, DUT, TFPT, NETO1, RSAD1, GJB3, CDKN2C, WDR11, HACD2, NECAB1, SEMA5B, HIRIP3, MTF2, GABRA3, FZD6, TCEAL9, POU2F2,
SPACA7, RBBP9, PCDHA5, NFRKB, CAPS2, AKAP1, TOX3, LRFN3, PLGRKT, CRK, BDNF, RTN3, MRM3, LENG9, FSCN1, TCAF1, ACTN2, FOXM1, CDH8, NRSN1, ZMYND15, SENP7, PRR15L, UBE2N, ECSCR,
TTC7A, ANKRD28, ALG5, TRERF1, BMPR2, PCDH11X, CBX5, TNFAIP6, TBC1D24, NLRP9, DCLRE1C, ANO4, GOLGA7, PEX2, RABEPK, EVC, NXF1, HMCES, SART3, PPFIA3, SCAMP5, KIAA0319, NYAP1, IRF8, CAPZA3,
GPR83, IGDCC3, RAB17, COX7A2L, LRRC7, NUP58, CASP4, PGRMC1, CPNE6, NDUFB9, ACTB, BAG2, UGDH, IQCH, AMFR, CPNE4, MOB1A, BSCL2, TSLIG3C, ZNF365, ZNRF2, TP53BP1, RPS16, ASB15, NEK7,
FEN1, HOXC6, DBNL, BPI, VIP, FRMD8, CCS, AP2A2, KLK9, PIK3C3, SNCA, FAT3, CSMD3, ASPHD2, AKAP11, HACE1, WDR45, ANAPC5, NOL3, ENTPD1, DACT2, SH3BP4, TMEM150A, CCL4, GART,
FECH, LSS, CERS5, STX1A, RNF10, BAK1, SYN1, SGSM1, CHD5, TREX1, PRELID1, CEP63, KDM5A, GAN, GPRASP1, IPO4, CDH10, PKD1L1, EPHA3, CHUK, ACRBP, KTI12, EZH1, TOMM20, SLC35F2,
ROGDI, TOR1AIP1, ATXN10, ERBB4, CAMK1D, FLJ22184, FBXL2, FGF16, DICER1, CSMD1, RPL35A, CDC42EP2, ELF1, DLX6, LINS1, DPYS, GIMAP8, RPS27L, RERG, NSUN3, NOL12, SLC15A1, MED14, ITPR3, SPIN1,
PI4KA, MTMR6, CACNB3, MTERF2, KLHL5, PLD4, TRAIP, PHF12, GNGT2, TAC3, PJA1, PUS7, MYH7, ARHGEF16, CACNG8, BRINP3, TRRAP, RXFP3, PRDM1, MAP2K3, DDX42, RMDN1, ADD1, AFF3, CPA6,
FMO2, L1CAM, MTX2, CACNA2D1, PLEKHA3, COX19, MYLK3, CHST1, RHOB, ARHGDIA, RGS17, FZD2, ANGPTL3, EEF1A1, TMC6, CXCL2, SFT2D1, FLOT2, CACNA1B, TSPO2, PACS1, BRCA2, BEND7, HSF4, HGD,
LRRC15, CD200, ALDH3B1, GABRR1, MYL6, RUFY2, KCTD10, EEIG1, OLFM2, WTIP, NPHP1, ADAM20, GNAT2, RPAP3, IL18BP, CHN1, FOXA3, GBX1, ARFGEF2, AFM, DPF1, GLIS1, TRAPPC6B, TMEFF1, IL27,
HDAC3, DUSP22, AGPAT4, TUBA1B, ATP6V0C, COMMD4, STX17, AP3B2, RPS25, SLC25A51, MPP1, COX7A2, NFX1, CLTA, SH3GLB2, CETN2, KCNMB3, TRMT1, RESP18, MST1, RBM14, ASH1L, LPL, RPS19, IL1RN,
RDX, ALG14, ZNF280C, SYNGR3, NAA25, CNIH3, RPL37A, TTC3, NECTIN3, PECR, CAB39, NUP205, TSPAN3, WDR1, LRRC25, ARVCF, GDPD3, EBP, SMC5, CCDC184, KIAA0753, DBN1, CDC14B, CYP8B1, CEP170B,
POLR2C, CHMP1B, FOSL2, PLEKHA2, EIF4A1, DPYSL2, PUM1, RPL6, STK32C, UBE2O, AP2S1, CFAP77, H2AZ1, XPR1, TMEM45B, MUS81, EXOC1, PGLYRP3, CDC50A, ATP5MF, FCHO2, ZBTB34, JMY, ATP8B2, GABRG3,
GPR17, PCYOX1, ULK3, EIF3D, DMXL2, ITGA10, HSPA13, LSM14A, KLHL36, C19orf44, NOP56, CTNNBIP1, DOP1A, RXFP1, KCNQ5, HNMT, CMTR1, LRRTM4, FIGLA, MIS12, CCT7, RPL15, KCNQ3, SQSTM1, PFDN5,
APOA1, CHRNB3, RHBDD2, ZWINT, UFL1, RALA, ADAM33, GDAP2, SERPINA12, ADSS2, SSR2, C8orf34, AKT1, RNPEP, PPP1R1A, ZNF410, KIF2A, TMEM126A, SEM1, SLC25A11, HTR1A, RAB6A, PAF1, CD2BP2, PRICKLE2,
TMEM87A, RPL35, KCNB1, MTIF2, EXOSC5, FIG4, SMNDC1, DHRS1, TMEM131L, FBXW2, HNRNPD, VCL, GNG2, ZNF2, LLPH, PIP4K2A, CHD1L, STAG3, NUDCD3, ATP2B4, TRIM63, ASB7, CELF5, PSEN1, DDX50,
LRRC55, MYO1G, CAMKK1, STX7, ZNRD2, KLKB1, PDLIM1, RPF2, TCF3, HPRT1, SEC31A, CDK4, TRHR, CMAS, CWC15, IL20RB, RAC3, PSMB5, CRB1, ARNT2, JPT1, ARRDC2, RBM19, MYOT, FBXO28,
GGA2, PPM1E, UNC13A, RARS1, FDPS, MS4A6A, PEX3, PPP1R14C, JAM3, INTS3, MATCAP2, THSD7B, WDR6, CARTPT, TCF25, BTG4, CSPG5, MSLN, MAP2K4
